GO term: tDNA binding
Species: Candida parapsilosis CDC317
Database: Gene Ontology annotations
Description: Binding to DNA sequences encoding transfer RNA.
Identifier: GO:0071443
Parent terms: is a sequence-specific double-stranded DNA binding
Aspect: molecular function
Evidence codes: IEA electronic annotation

Genes annotated directly (1):
- CPAR2_803330 (transcription factor TFIIIC subunit): enables, IEA
